Disease: Acquired Meningomyelocele
Species: Homo sapiens
Database: DisGeNET, curated associations
UMLS: C0751316
Class: Acquired Abnormality

Associated genes (4):
- MTHFR (methylenetetrahydrofolate reductase): score 0.30; CTD; 1 papers
- SOD1 (superoxide dismutase 1): score 0.30; CTD; 1 papers
- SOD2 (superoxide dismutase 2): score 0.30; CTD; 1 papers
- ALDH1A2 (aldehyde dehydrogenase 1 family member A2): score 0.30; CTD; 1 papers
